# CACAUGG

Organism: Homo sapiens
Source: miEAA, miRBase Seed family mature

microRNAs (1):
- hsa-miR-4717-3p
